Organism: Homo sapiens
Source: ChEA3 tissue library, colon
Content: genes co-expressed with the factor in samples of this tissue

Co-expressed genes (300):
RHOB, CRTAP, MGP, GPRASP1, MSRB3, CSRNP1, WWTR1, RGCC, EGR1, GUCY1B1, THBD, SAMD4A, PER1, OLFML2A, SEMA4C, CDK17, TMOD1, APOLD1, ARHGEF17, YPEL5, KLF9, ITPKB, HSPB8, PRELP, VEGFB,
NXPH3, MXRA7, PGM5, MPDZ, LIMS2, PXDC1, ITPR1, NPTX1, ATP2B4, ZBTB4, JMY, AKT3, ADARB1, TSPYL2, FOSB, SRF, FERMT2, JUNB, ITGA7, ZFP36L1, ZCCHC24, PPP1R15A, DUSP1, SORBS1, SRPX,
ATP1A2, JAM3, JCAD, TSPAN2, RBMS1, NFIL3, RBPMS, CCN1, TCEAL2, TGFBR3, SOCS3, CASQ2, KLHL5, ZNF853, SORBS2, FZD4, TAGLN, SVIL, TNS2, RASSF8, ZEB1, FILIP1, SLC71A1, TBC1D1, C22orf23,
RIMKLB, KANK2, MYLIP, LIFR, RAB9B, DIP2C, CAVIN2, PLEKHG2, CITED2, GRB10, DCHS1, LRCH2, NIBAN1, DNAAF9, CFL2, RNF150, PRNP, PDZRN4, PNRC1, SASH1, ITPRIP, FNBP1, MTURN, MAB21L2, FBXL7,
FBXO32, ZNF362, MRGPRF, ACTG2, DIXDC1, ANK2, KCNMA1, ANGPTL1, PHC1, FGFR1, ASXL1, LRIG1, TACC1, TLN1, PHF10, TCEAL1, CEP68, PBX3, ITGA1, RERG, AEBP1, TNS1, DENND5A, LTBP3, GNAO1,
KLF7, FOXO1, ZHX3, PIP5K1C, FOS, RHOQ, TSPYL5, TMEM35A, JUND, HIPK3, SDC3, TGFB1I1, PLEKHO1, DTX3, PIK3R1, CPXM2, IRAG1, ZBTB47, CACNA1H, MYL9, NRP2, GYG1, PDZRN3, MYH11, LONRF2,
ST3GAL3, ACTA2, JUN, SPARCL1, AMOTL1, MEIS1, HDAC7, TACR2, ADAM33, SMYD1, HDAC4, NID1, PIK3CA, FLNA, AC013461.1, STON1, RBPMS2, DPYSL3, PLK3, MID2, QKI, RNF38, LONRF1, PEG3, CNN1,
OTUD1, ADD1, NR4A1, TGFBR2, SMTN, LAMA4, TIMP3, PHF1, COL21A1, LRRC32, C11orf96, SPART, LAMC1, NFIX, PLCL1, PLN, SOX17, TEAD2, SLC12A4, BOC, CSRP1, DPP6, TMTC2, RUSC2, MTSS2,
BNIP2, PDK4, TIMP2, PLPP7, CASKIN2, MYOM1, AC255361.1, ZFP28, CLIP4, PIRT, PRIMA1, CEBPD, PIM1, CH507-42P11.8, TRIM44, MYADM, ZFP36, SETBP1, PLIN4, POPDC2, CBX7, UBC, MICU3, ABL1, RAB23,
TNFAIP3, LAMB2, MAPKAP1, PRDM11, ADGRA2, ZNF10, SMPX, RRAD, NPR1, CCDC50, RIPOR1, GNA12, FLNC, TNXB, MECP2, CRTC3, SYNM, FAT4, IL6ST, KDM2A, LMO3, MDFIC, PLXNB3, KLF2, CDS2,
PRDM6, IER2, DUSP3, FXYD6, IGFBP4, LMOD1, AOC3, MAP4, SSC5D, GAS1, NT5DC3, DLG4, GABARAPL1, SLIT3, NUAK1, SPEG, SH3TC1, NFKBIA, HLF, DMPK, TMOD2, PCDHB15, SEMA3G, IGF1R, ADAMTSL4,
KCNH2, FKBP5, CNTNAP1, SCN7A, PHF2, PPP1R12B, PALLD, SKI, KLF6, SNAI1, GRK5, TAMALIN, AGTR1, TMEM245, CD99L2, TCF4, LRRC70, MYLK, SOCS5, SESTD1, CACNA1C, RAB8B, ARRDC3, SNED1, A4GALT

Transcription factor: KLF11 (KLF transcription factor 11)
